Organism: Homo sapiens
Source: Probes & Drugs

Targets (7):
- CYP2C19 (cytochrome P450 family 2 subfamily C member 19): biochemical pActivity 4.9
- CYP2C9 (cytochrome P450 family 2 subfamily C member 9): biochemical pActivity 8.8
- CYP2D6 (cytochrome P450 family 2 subfamily D member 6 (gene/pseudogene)): biochemical pActivity 5.0
- CYP3A4 (cytochrome P450 family 3 subfamily A member 4): biochemical pActivity 4.9
- HIF1A (hypoxia inducible factor 1 subunit alpha): biochemical pActivity 4.6
- NFKB1 (nuclear factor kappa B subunit 1): biochemical pActivity 5.9
- TP53 (tumor protein p53): biochemical pActivity 4.5

Compound: DL-threo-PDMP hydrochloride
